# regulation of translation

Organism: Sus scrofa
Source: Gene Ontology annotations
Aspect: biological process
Evidence codes: IBA biological aspect of ancestor; IEA electronic annotation; ISS sequence or structural similarity

Any process that modulates the frequency, rate or extent of the chemical reactions and pathways resulting in the formation of proteins by the translation of mRNA or circRNA.

Genes annotated directly (4):
- APP (amyloid beta precursor protein): involved in, ISS
- METTL18 (methyltransferase 18, RPL3 N3(tau)-histidine): involved in, IBA; IEA
- QTMAN (queuosine-tRNA mannosyltransferase): involved in, IBA; IEA
- RBM4B (RNA binding motif protein 4B): involved in, ISS

Genes annotated directly: involved in, IEA (23):
AIRE ALKBH5 BOLL CPEB1 CPEB2 CPEB3 CPEB4 DDX25 DUS3L FMR1 FOXO3 FXR1 FXR2 GEMIN5 NANOS1 NANOS2 NANOS3 NAT10 NEURL1 NOLC1 QTGAL RPL10 TCOF1

Genes annotated directly: involved in, IBA (6):
- GCN1 (GCN1 activator of EIF2AK4)
- MRPL1 (mitochondrial ribosomal protein L1)
- MRPL4 (mitochondrial ribosomal protein L4)
- MSI1 (musashi RNA binding protein 1)
- PUM3 (pumilio RNA binding family member 3)
- RBM3 (RNA binding motif protein 3)

Further genes annotated to more specific terms (178):
MIF4GD, ABCF1, EEF2K, PINK1, ILF3, USP16, EIF4G1, NSUN3, ANG, EIF5B, DNAJC3, RPL26, UPF1, ZAR1, PUS7, PRRC2C, NPM1, NFAT5, TRNAU1AP, RMND1, YTHDF3, ZFP36L1, UQCC2, RIDA, KLHL25,
DAPK3, NIBAN1, LOC102165761, ZAR1L, IL6, EIF2AK3, PKM, SRP9, EEF2, SECISBP2, GIGYF1, RNF139, TRIM71, AURKA, WTIP, TNRC6A, SSB, LARP4B, MTG2, AGO2, UNK, HABP4, GSPT1, MTOR, OGT,
LRPPRC, QKI, EIF4A3, TACO1, A0A5G2R965, EIF2AK4, RPL5, SEPSECS, DAP, MTG1, NMNAT2, PRRC2A, IGF2BP2, UPF3A, CNOT10, PLD1, PAIP1, CTIF, SHFL, HNRNPD, DDX3X, GIGYF2, KRT17, POLDIP3, NSUN5,
YTHDF2, BZW2, UPF3B, CNBP, PAIP2, PLXNB2, TIA1, EIF1, PCIF1, ALKBH3, RPS4X, NCBP1, EIF2B2, UHMK1, NCL, IFRD2, HELZ, LARP1B, DAPL1, ETF1, MPV17L2, RPL13A, AARS1, SLC6A6, NCBP2,
DHX29, MRPL13, COA3, TRAP1, CAPRIN1, EIF3K, PARP16, EPRS1, YBX1, EIF4G2, RPUSD3, PRR16, EIF4EBP1, OGFOD1, NCK1, LARP4, NGRN, FASTKD3, SECISBP2L, LIMD1, CALR, RPS6KB1, EIF5A2, GUF1, SHMT2,
EIF2B5, ZCCHC4, PKP1, ALKBH1, EIF4ENIF1, PABPC1, RPS27L, CSDE1, THBS1, HHEX, CNOT1, ZCCHC13, EEFSEC, SAMD4A, PAIP2B, EIF4EBP2, GZMB, EIF2AK1, IMPACT, BCL3, JMJD4, DAPK1, BZW1, TYMS, PURA,
IREB2, ENC1, PYM1, TRUB2, RPUSD4, RACK1, A0A8W4FB12, BTG2, ERBB2, PRKDC, EIF4EBP3, WT1, RPS6KB2, DHX9, TENT5B, I3L8K3, SPG11, IGF2BP1, PPP1R15A, PIWIL2, METTL3, SAMD4B, EIF2S1, LOC100515166, GAPDH,
MALSU1, SESN2, SERBP1

Identifier: GO:0006417
Synonyms: regulation of protein anabolism; regulation of protein biosynthesis; regulation of protein formation; regulation of protein synthesis
Parent terms: is a post-transcriptional regulation of gene expression; is a regulation of protein metabolic process
Regulates: regulates translation
Child terms with annotated genes: regulation of translational initiation (46); regulation of translational elongation (8); regulation of translational termination (7); translational readthrough (5); translational attenuation (1); negative regulation of translation (80); regulation of translation in response to stress (11); positive regulation of translation (87); regulation of mitochondrial translation (20); circadian regulation of translation (1); regulation of translation at synapse (4); regulation of translation involved in cellular response to UV (1); regulation of cytoplasmic translation (32)
